# GSK1059615

Organism: Homo sapiens
Source: KEA3, KinomeScan library
Content: kinases bound by a drug in KINOMEscan assays

Kinases bound (165):
AAK1, ACVR1, ACVR2B, ALK, ANKK1, AURKB, AXL, BMP2K, BMPR1B, BMPR2, BRAF, BUB1, CAMK1G, CAMK2A, CAMK2B, CAMK2G, CAMKK2, CDK14, CDK15, CDK19, CDK7, CDK8, CDK9, CHUK, CILK1,
CIT, CLK1, CLK2, CLK3, CLK4, COQ8B, CSF1R, CSNK1A1, CSNK1D, CSNK1E, CSNK1G3, CSNK2A1, CSNK2A2, DAPK1, DAPK2, DAPK3, DCLK3, DMPK, DYRK1A, DYRK1B, DYRK2, EGFR, EIF2AK2, EIF2AK4, EPHB6,
FER, FLT3, GAK, GRK1, GRK4, GRK7, HASP, HIPK1, HIPK2, HIPK3, HIPK4, IKBKB, IKBKE, IRAK1, IRAK3, IRAK4, JAK2, JAK3, KC1G1, KC1G2, KCC2D, KIT, KKCC1, KPCD, KPCE,
LTK, M4K1, MAP3K14, MAP3K19, MAP3K20, MAP4K2, MAP4K4, MAP4K5, MAPK10, MAPK15, MAPK8, MAPKAPK5, MATK, MELK, MERTK, MET, MINK1, MK09, MKNK2, MLCK, MP2K1, MP2K2, MP2K3, MP2K4, MP2K5,
MP2K7, MTOR, MYLK, MYLK2, MYLK4, NEK1, NEK10, NUAK2, PAK2, PAK3, PFCDPK1, PHKG1, PHKG2, PI42C, PI4KB, PIK3C2B, PIK3C2G, PIK3CA, PIK3CB, PIK3CD, PIK3CG, PIM1, PIM2, PIM3, PIP4K2B,
PIP5K1A, PIP5K1C, PKAC, PKN2, PKNB, PLK1, PLK2, PLK3, PLK4, PRKX, RAF1, RIOK1, RIOK2, RIOK3, RIPK2, RPS6KA1, RPS6KA2, RPS6KA3, RPS6KA5, RPS6KA6, SGK1, SLK, SRPK3, STK10, STK11,
STK16, STK17A, STK17B, STK33, STK35, TAOK1, TAOK2, TAOK3, TBK1, TGFBR1, TNIK, TSSK1B, TTK, TYK2, ULK3
